MERCURIC CHLORIDE
Homo sapiens, DGIdb

Targets (20):
- HSD17B10 (hydroxysteroid 17-beta dehydrogenase 10): DTC
- HPGD (15-hydroxyprostaglandin dehydrogenase): DTC
- HTT (huntingtin): DTC
- ALOX15B (arachidonate 15-lipoxygenase type B): DTC
- ALDH1A1 (aldehyde dehydrogenase 1 family member A1): DTC
- ESR1 (estrogen receptor 1): DTC
- AR (androgen receptor): DTC
- ALOX12 (arachidonate 12-lipoxygenase, 12S type): DTC
- EHMT2 (euchromatic histone lysine methyltransferase 2): DTC
- MAPK1 (mitogen-activated protein kinase 1): DTC
- CYP3A4 (cytochrome P450 family 3 subfamily A member 4): DTC
- RORC (RAR related orphan receptor C): DTC
- USP1 (ubiquitin specific peptidase 1): DTC
- NFE2L2 (NFE2 like bZIP transcription factor 2): DTC
- TDP1 (tyrosyl-DNA phosphodiesterase 1): DTC
- TP53 (tumor protein p53): DTC
- HBB (hemoglobin subunit beta): DTC
- VDR (vitamin D receptor): DTC
- KAT2A (lysine acetyltransferase 2A): DTC
- ALOX15 (arachidonate 15-lipoxygenase): DTC
